Gene set: endothelial
Species: Homo sapiens
Database: Harmonizome dataset GeneRIF Biological Term Annotations
Set type: biological term
Association: gene-biological term associations from literature-supported statements describing functions of genes
Measurement: association by literature curation

Genes (1736):
CTF1, VNN1, CCL8, CD46, MMP14, MADCAM1, IL27, PLD2, RCAN2, GABARAP, HLA-DRA, NUCLEOLIN, MYLK, SERPING1, PAK1, LIMK1, CCN1, PIK3R1, PLA2G6, GNB1, PLCB2, IL18, ITGA9, NEDD4, ROCK2,
CTSD, CD40, JMJD6, ANGPTL6, P4HB, VTN, LILRB2, GAPDH, CASR, AR, MAPK9, KLF11, CD86, CALD1, TXNIP, ACP5, RALA, S1PR3, PTPN11, DAB2, SLC2A1, GLI1, ACHE, CNMD, DPP4,
NDNF, HRH1, IL2, RIPK1, DEPP1, GRIA2, F12, VIPR1, ARFGEF2, UNC5B, FGF1, ANGPTL2, GLA, RIGI, IRF3, EPHB4, NPY2R, KPNA1, RUNX2, ADAMTS1, CTBP1, TWIST1, NFATC2, PINK1, ACTR2,
F7, KLK3, CEACAM1, CD226, STAT5A, EEF1A1, AURKB, UQCRB, NPHS1, TNFRSF1A, ACKR5, PKD2, STK11, KCNN3, ACE2, CD9, SBSN, TMSB4X, MIR155, WDR1, PPP2R2A, CDC42, CCR3, CASP14, PFKP,
MIR487B, ITGA1, SMURF1, GBP1, SFRP1, YBX3, WT1, FBLN5, CHI3L1, C8B, GLP1R, NGFR, GNA12, SLIT2, RALGDS, CSF2, RAB27A, LTBR, ACVR1, SLC23A2, MBL2, TIE1, PROS1, HOXA5, SP1,
TGFB2, THBD, SMAD1, EPHA1, ICAM2, BIRC2, CD40LG, MIR29A, CDKN1A, KNG1, M6PR, MIR200C, PTHLH, JAG2, NAPA, LTA, NOTCH3, THBS1, SERPINA1, SBDS, CREG1, GPIHBP1, RARRES2, TGFBR1, PDIA2,
HLA-B, ADGRE5, MIR7-2, NDRG2, S100A4, SLC6A4, IFNB1, ANXA3, SCARB1, NF1, RAC1, IL6R, ITPR3, ENAH, ITGA4, MMP7, THOP1, MAS1, KLK12, ST14, CAMK4, FGA, ADGRA2, MIR125A, ANP32A,
MAPK7, HSD11B2, HNRNPD, TRPC1, BCAR1, GPX3, VDAC1, GSK3B, UCP2, ATF3, LIF, GADD45GIP1, HP, KLKB1, MAPK14, NRAS, NFATC3, SMAD2, NOTCH2, CNR2, ADCY6, CD59, NRP2, NANOG, PDCD1LG2,
RAPGEF3, BNIP3, PARD6A, STAB1, MYO5A, ARHGAP22, UCP3, TACR1, CCBE1, PECAM1, DNAJC3, LMNA, AKT2, LATS2, TERT, PKD1, APOD, CAV2, DEFA1, REN, SHH, ATP5F1A, MIR492, TSC2, ESR2,
SFRP4, APC, FILIP1L, CCL27, CYSLTR2, ETS1, HMGCR, PDCD2, STXBP3, IL17RC, PTPRC, HIF1A, HSP90AA2P, L1CAM, SUSD6, NR1I2, CRIM1, PTPRJ, KIT, CD99, GAB1, ID2, RAD51, CYP26A1, SERPINA12,
INHBA, TIAL1, CXCL13, PLVAP, HSPA8, PEBP1, NAB2, MIR132, SULT1A3, STAT4, CTSK, RUNX3, ATF2, GCHFR, BDKRB2, GJB2, FURIN, PRDX3, CXCL3, PTN, BCAT1, SST, TGFA, TBXA2R, TNFSF11,
CLEC7A, TLR8, CIITA, HNF4A, JUP, ITGB1, MIR200B, EIF3E, ZNF580, RACK1, PTGES, ABCB1, ESM1, RICTOR, DUSP5, SERPINE1, LCN2, PLXDC2, TIMP3, FCGR3A, ITLN1, BRAP, RRAS, P2RX4, TGS1,
TNFSF9, PIM3, SSH1, HSP90AA1, CX3CL1, IL17RD, GREM1, HOXB5, MAP2K6, GRIN2A, SDC4, SERPINA4, AMOTL2, HAMP, IL17D, RAP1GAP, PRKCH, FZD4, PFKFB3, CXCL2, ALDH2, ADAM17, CASP8, GRB2, MAP2K3,
RAP1A, ARHGEF15, PIN1, IQSEC1, WNT3A, ZFYVE9, CLEC4G, NEO1, PTGER2, TAL1, VASH1, MAPKAPK2, SPRED1, GPBAR1, SIRT6, DLL1, SOCS1, GPATCH1, LGALS8, MIR320A, FAS, MIR31, ANKRD1, CORO1B, CD34,
THAP1, NUMB, CCL5, CD38, STK25, WARS1, IL3, TXN, ID1, SEMA4D, FCGR1A, BIRC3, GRK5, PRKCA, GIPC1, ETS2, BMPER, DDX6, ZBTB16, NPR3, NECTIN2, HDAC9, HSF1, HRAS, BAX,
CITED2, GATA3, IL2RA, RDX, PDLIM7, CXCL1, CHAT, SLC44A1, GLO1, YES1, VEGFA, SLC5A1, MIR199A1, IL12B, SULT2B1, C9, DEPTOR, AK1, PPFIBP1, APLNR, ERG, LYVE1, ADTRP, AGXT2, SFTPC,
MIR7-3, PEAR1, EOLA1, PLTP, ZFP36, NRG1, NFATC1, IL4, HAS1, FGFRL1, NCAM1, BMP7, CRH, CAMK2D, RAB5A, SOD1, VDR, LEPR, STAR, ATP2B2, MIR663A, FOXJ2, SERPIND1, DUSP6, DLG1,
ADM2, BCAT2, TRPM7, RCN1, PLD1, MMP13, PIM1, NFE2L2, NR1H3, ANXA1, PRKAA1, ZFP36L1, PPP2R5A, SEMA3D, ATP2B4, TERF2, ERBB2, NLRP3, HBA1, TLR9, TNFRSF10B, ITGA6, CSK, GNAQ, HBA2,
ENG, FGG, PDGFRA, MIR16-1, SREBF1, TRIB3, OSCAR, AGER, EML2, NFKBIA, PLEC, LST1, ITGA2B, MRTFA, ROBO4, PTX3, S100A12, PICALM, GPR55, MIR24-1, FLOT2, FGFR2, IFNA2, BCL2L11, PIK3C2B,
CDKN2B, CYP2C8, C6, PPRC1, XBP1, CLIC5, PIK3CG, CLK1, ITGA5, FHOD1, RIPK4, S100A6, HHEX, EGR1, HIF1AN, AHR, COL8A1, F10, PLAU, RACGAP1, NOX5, SRPX2, PTGER4, AZU1, HEY1,
IL17B, EIF4EBP1, CD248, GH1, COL18A1, TRPC4, FOSL1, VIP, MIR145, NCOA3, PTK2, CRADD, CXCR2, DHFR, STIM1, CD82, HTRA2, STIP1, PIAS4, LAMTOR5, PLCB1, SIRPG, IL5, NR3C2, EMP2,
PSMD4, ITGA2, UTS2, NOTCH1, CD36, PPARD, ENPP1, IGF1R, ENPP2, MIR21, ABCA1, P2RX7, ARG2, GRP, ATM, CYP1A1, TFAM, ELANE, SCARF1, PRKCD, NR1H2, SRGN, IAPP, MARVELD2, CD24,
KLRK1, KRIT1, LAMA4, SLC7A5, ACTR3, SPRY4, F2RL3, PF4, HDLC3, MIR126, DDAH2, PIGF, BSG, PDCD2L, IL6, PDCD6IP, ICOSLG, PRCP, COLEC12, DUSP4, HAVCR2, GRIN1, ITGB3, MIR34A, VSX1,
DOCK1, ATP5F1B, SERPINB5, TGFB3, HOXA4, NEFH, CCN2, ABCC5, CCL23, EVL, GLRX, OPRL1, ITGAV, TLR4, CXCL5, ARHGAP1, JAM2, HSP90B1, UCN2, IL17A, MIR146B, ITGB1BP1, GDF15, BGN, C1GALT1C1,
PHACTR1, FLT1, NOTCH4, IL12A, MIR210, PARD3, TPT1, TNFRSF11A, ASIC3, SLC25A4, CFLAR, CEBPA, LGALS1, APOA4, MX1, PRMT1, TOP1, CHKA, LTB4R, ABCC1, HRG, MIR17, MPO, ACTN3, BRCA1,
ADAMTS9, SLC4A2, PRG4, P2RY2, CYP2C9, CYBA, MIR146A, RAC2, TCF4, CCR1, KIF2C, F9, STXBP5, PXDN, SETD7, RPS19, IKBKB, ADIPOR1, SMAD4, SMAD6, CNR1, PTTG1, FOLH1, TNFRSF11B, OCLN,
S1PR5, MAPK12, TSC1, CRHR2, FLT4, STAT2, NR4A1, ARHGAP18, BRAF, AFP, GJB1, NPY5R, NAXE, HSPA5, APP, MIR20A, HSPG2, CD47, TLR7, SELPLG, HOXA9, MAPK1, FGD5, CRACR2A, ICOS,
EFNB2, CTSG, HERC5, NOD1, MYCN, TBXAS1, LAMA5, PRDX5, CD74, COL3A1, SYNPO, SLC4A11, MIR205, VEGFC, CEBPB, CLDN5, GALNT4, NPY, ARHGAP29, LPAR1, TNFRSF6B, IFNGR1, CD276, NR3C1, IL32,
SRC, CD14, C5, TPM1, GAB2, PSG1, LGR5, ADRA1D, CCL17, FUT1, SMAD3, ISL1, F8, TGM4, CD209, RAP2A, CALR, MSN, PKN1, PIAS1, CLK4, PMPCA, GLG1, CCR6, CDH2,
PEA15, CAMKK2, CDK5, PDPN, NES, CYBB, CCN3, EPO, ITGB4, CRIPTO, C5AR1, ST2, SNAI1, INSR, PML, FCGRT, NOX4, PTGS2, TRPV1, MPZL1, CMKLR1, SDC2, TRPC5, KDR, NCR2,
SELP, CCR5, GPER1, FUT3, IRS2, F5, FOS, ADAM28, CP, EZR, ACTN4, CRYAB, ATP7A, CXCL11, MCL1, GBP5, ATP5PF, ZEB1, YBX1, SMARCA2, SOCS5, CD81, AMOT, HSPB1, OVOL2,
ACTA2, AMOTL1, CLEC4M, ACKR3, CD274, ALCAM, AKR1B1, FOXO4, A4GALT, EGF, MTHFR, IRF1, DKK3, EPHA2, USF2, ISM1, PRL, CLK3, FHL2, FZD7, IGFBP1, PCGF2, SOCS3, PDE2A, BMP4,
PLXND1, PITX2, FOXC2, PPARGC1A, KCNK2, MYB, PTPRZ1, MIRLET7G, POU5F1, FLI1, VHL, SAFB, PRKG1, PTGIR, ARHGEF2, FTH1, ICAM3, ITPR1, HMGB1, TNF, ANXA2, SOX2, PTS, EIF2AK3, MAP2K5,
SEMA3A, SMARCA4, KPNA4, H2AX, SEMA3E, EFNA3, FMNL3, HMOX1, EGR3, PTH1R, RTN4, BIRC5, PDGFD, VCP, GHRL, ARMS2, SELE, CAT, ZYX, SIRPA, HMGN2, MAPK3, ANGPTL1, ARF1, TIMP1,
OPRM1, GJA1, GCH1, PODXL, IFITM1, OXT, PPARG, CD7, BMPR2, IFNG, HDAC1, PEG3, FGB, AGGF1, CD177, GRIN2B, HNRNPK, MMP12, MYD88, ACO1, CRHR1, BCL2, ROBO1, GLI3, NDST1,
CLDN11, HDAC2, IDO1, C7, RAB7A, HMOX2, HGF, FES, IL15, RB1CC1, IL13, NR1H4, PIK3C2A, PRKD2, GSTK1, CTSS, ASS1, PGF, TRPC3, FGF2, FKBP1B, LTB, NPY1R, APOH, ACE,
FCGR2B, VCL, KRT17, ELF4, TGFB1, LEP, XIAP, FABP4, BECN1, CR1, MYRIP, ENTPD1, MFN1, NCF1, CALCA, FLNA, AURKA, S100B, FOXO3, MAF, PPP2R2B, PRKAB1, CXCL8, SLC22A3, B2M,
CTNND1, ESRRA, LIPG, KIF6, TRAF6, GIT1, JUN, SLC16A4, NAMPT, MIR495, ZBTB33, SP3, MFGE8, CXCL9, BAMBI, VIM, SPP1, MIR5739, DEFB4A, MAPT, IL33, FLOT1, MIR19A, PA2G4, APOB,
CSF1, GSTP1, CASP3, P2RY12, PSAP, PDGFC, TF, POSTN, MFAP5, MIR130A, CTTN, KCNMA1, CXCL6, IGF2, RBP4, NT5E, NTN1, PCSK5, NOS1, ADIPOR2, CLK2, KL, TNFSF12, ALB, ETV6,
CDH5, JAK2, HSPA1A, B4GALT1, PPIA, PTPN9, MDM2, RHOJ, KLF5, ESR1, DDIT3, TNFSF15, NR2F1, ADAMTS4, HDGF, MASP1, PTPN23, BCL2L1, MIR27A, CLEC1A, PDE4D, FOSL2, EPAS1, ENO1, TXNRD1,
CSNK2B, TRPV4, CPB2, PDE5A, PTK2B, SOX11, PRKCZ, MIR299, PPP1R12A, SPHK1, CAPN2, EFEMP1, CD163, NPPB, LIMK2, PARK7, ICMT, HOXC9, JDP2, SEPTIN9, NEWENTRY, RETN, PPP1R16B, GNAO1, KLF6,
GCNT1, PTP4A3, NME1, APOE, MXRA8, RASGRP2, CALCRL, TLR1, FGF21, F2RL2, CAMK2B, SOD2, IL1R1, TRAF3IP2, CEBPD, ELAVL1, COMP, LAMC2, SEMA3B, BMX, CCNA1, TERF2IP, ITGB6, NHERF2, SRSF1,
IL11, GPR132, MIR24-2, PLCG1, DUSP1, CASP7, SYNE3, OSM, LPA, MT3, SORT1, MIR92A1, CREB1, LEPQTL1, CYSLTR1, VEGFB, KLHL20, CCM2, MMP8, MIR320B1, MIR9-1, MTOR, MIR138-1, MAPK8, MIR17HG,
ILK, BMP2, SLC40A1, PTH, KLK1, GPR4, MARCKS, IQGAP1, CXCL12, PTPN6, STAT6, PLG, RAF1, ODC1, TNFRSF12A, AMPD1, FASN, IL17F, CYP1B1, TNFRSF14, MIR214, IL1RN, STC1, AGTR2, EMCN,
DDT, DKK1, SOX17, TSC22D3, SERPINC1, DNM2, CTSV, BIRC8, HTRA1, PTK7, MIR217, TGFBI, IGF2R, CD28, GATA2, FYN, ADRB3, CXCL16, APPL1, PREB, SREBF2, ALOX5, CLCN3, EGFL7, HAS3,
CD44, OLR1, MIR19B1, MIR23B, PON1, MYC, ITGB7, FBN1, MT-CO2, TRIO, ICAM1, CRHBP, AGTR1, ADAM12, HIPK2, SPARC, CCDC88B, CLOCK, DNMT1, ABCC11, TNIP2, OPRK1, EPOR, PIK3CB, GPC1,
MELTF, WASL, EFNA1, GPX1, XAF1, ESAM, MIR15A, PIK3CA, MIR138-2, MIRLET7B, CSF2RB, FERMT3, ADORA2B, IGF1, FGF16, HBEGF, CYTH2, CD4, SIRT3, ADORA3, ECSCR, ITGAM, PRNP, APEX1, PSEN1,
PTPN1, PRKD1, MIR424, HSPB2, MUC1, PPARA, NTN4, XDH, ITGAX, MIR181A1, MMP3, ALOX15, S100A10, PVR, TGM2, INS, PROKR2, SARAF, RPS6KA6, ALDH1A1, NOSTRIN, SLC29A1, TTR, ADRB1, PRKCI,
ACTA1, MAPK11, WNT1, CDK5RAP3, SH3GL2, RPS6KB1, PRKCB, FBLIM1, CTNNB1, MIR16-2, EGFR, PLXNB1, ID3, RHOA, CFL1, FABP5, TAB1, PLAT, NPPC, ADRB2, FOXP3, MIR503, NDRG1, LPL, TBX20,
KITLG, SLC3A2, MIR149, C1QBP, TFPI, IHH, CFH, SELENOW, THPO, PDGFA, PTAFR, F2RL1, HDC, HSPD1, CDK4, EDNRB, NAA15, FCER2, CLIC4, RECK, MALAT1, PTGS1, S100A13, FOXA3, IFNA1,
CLN5, SLC7A11, GPR12, DICER1, ROCK1, COL4A1, TNFRSF1B, ABCG2, ADM, ITGB2, ENHO, ECE1, STAT1, EPHX2, BCL11A, C3, IL23A, VCAM1, ANGPT2, TRPM2, G6PD, PGR, TIAM1, GNA11, LDLR,
CBS, IL19, PAX2, JAM3, AHSG, TP73, EIF4E, C3AR1, CTSL, PCNA, PLAUR, NOXA1, NPR1, GRHL3, KMT2A, HPSE, SEMA3G, ACKR2, HOXD1, GJA4, PTPA, SNAI2, CCL11, F2R, SMAD9,
TNFRSF10A, ABCG1, LYN, MT-ND3, STAB2, PRKDC, PRMT5, CDK1, MIR7-1, GZMB, FGFR1, F11, HDAC7, NR4A3, IL20, ADIPOQ, CCKBR, MIR365A, PFN1, SDC3, LTB4R2, AGT, MMP10, F11R, CADM1,
DCN, RELA, MIR30A, UCN3, TFAP4, DAAM1, PROKR1, MIR101-1, PF4V1, TIA1, SLC31A1, CHUK, PLXDC1, PRKCE, MIR361, AKAP12, CD48, SERPINE2, KERA, ANG, PIAS3, CDH1, PPP1R14A, DVL2, APOA1,
MAP3K5, IL1A, MYADM, VWF, SLC7A1, IGFBP6, CXCR4, RIPK2, ADAM10, AOC3, S1PR1, CAV1, EPHB2, RAP1B, SEMA3F, CLIP1, MCAM, CPB1, NR4A2, PPBP, MIR143, ARRB2, PTGER3, MAX, NPTX1,
MAP3K7, CXCR1, SGPL1, PCSK9, SORL1, FOXP1, FOXM1, CAPNS2, ADORA1, S100A9, CSPG4, MIR135B, PLA2G5, SLC16A1, SRF, TJP2, ITGA3, E2F1, NOS2, NR2F2, JUNB, CCKAR, CRP, IL10, NLRP1,
SYK, SCAF11, MMRN2, CYTH1, MIR204, ANXA8, DAPK1, FUT8, LETM1, KLF2, THBS2, SEPTIN11, EFNB1, TSPO, TM4SF5, CCL19, SMAD5, HDAC3, LAMA1, PLA2G7, UBIAD1, ARHGAP35, CCL21, CHRNA7, TYMP,
BAK1, RGS5, BPI, NDP, CCL15, LEF1, LAMP1, BMI1, EZH2, SERPINB2, BLVRA, FOXO1, CD151, FSTL1, SRI, PTGIS, NPPA, GSTA4, PROC, RORA, DUSP16, ADAM15, KCNN4, EGLN3, PDGFB,
ANTXR1, GRK2, PMPCB, CTRL, AIFM1, ANPEP, APOM, CLEC14A, GPR6, EIF2S1, PROM1, ICAM4, AIMP1, NRCAM, MMP2, FGF18, AXL, SLPI, TGFBR2, LRP1, SYP, MYF5, SH2B3, MIR99B, LILRB4,
PARP1, MIR494, ELF1, IFI16, LDHA, OPTC, TNFAIP3, VASP, IL6ST, TLR2, KLF4, C1QA, DLK1, ADAMTS17, CXADR, CDKN1C, IL1B, TNFSF14, SAA1, HEY2, ABCA6, SELL, DDAH1, ALDOB, DLL4,
THSD7A, CXCR6, PLA2G2A, NCK1, CASP9, SLC29A2, LTF, COL8A2, TLR3, GDF2, STK35, GNA13, RASGRP3, AQP5, IGFBP7, TIMP4, IGFBP3, WNT5A, GP6, MIR150, GPX4, BDKRB1, SOD3, ADAMTS13, CYP19A1,
PTEN, TNFSF10, CASP6, LMF1, MIR10A, NHERF4, ORAI1, HEPH, CCND1, EDN1, CHST1, AQP1, PTGDR, TXNDC5, PRKACA, CENPB, SHC1, MET, METAP2, SPI1, RASA1, SIRT1, MMP9, ATP1B3, PDE4A,
NQO1, AP2B1, SNCA, VAMP3, LARP6, ITGB5, ACP1, ACAN, CDKN1B, GAS6, ARG1, NFKB1, TIRAP, PDZK1, HCFC1, ATP5IF1, BCAM, UCN, TJP1, NKX2-3, SQSTM1, RHOC, GCG, TP53, LGALS3,
ANXA5, JAG1, MIR223, PROX1, HNRNPC, DAB2IP, CCL2, F3, P2RY1, HDAC5, IRS1, KRT1, PDGFRB, S100A8, EDNRA, PRTN3, HSPA6, RASIP1, MFN2, ABL1, MDK, GRK1, TRPC6, NUS1, ANGPTL4,
FBXW7, ZDHHC21, IL7, HSPA4, MIF, FN1, MIR329-1, CTNNA3, HDL3, SPTSSB, RASSF5, ERN1, NOS3, SHROOM2, CYP2J2, PLA2G4A, EDIL3, RGCC, ANGPT1, CHGA, TAB2, GJA5, S1PR2, LGALS9, RCAN1,
TIMP2, KCNA5, F2, AIF1, A2M, PPP1R14B, GNAI2, S100A1, STAT3, FASLG, GATA6, SERPINF1, MIRLET7C, GLB1, IL33R, ACKR1, PROCR, MAPK6, BAG3, GPR3, RNASE1, VEGFD, ATP6V0C, MAVS, PROZ,
TEAD4, TLR5, SDC1, HTR1B, MEOX2, LPAR3, NGF, SEPTIN7, SARS1, TRPM3, ACVRL1, MEF2C, TEK, ANGPTL3, PXN, PRDX2, PTPRB, MKI67, CFTR, MICA, MME, TFPI2, GCLM, CDH13, CTSB,
POMC, ZNF444, NRP1, CDK2, DYSF, CAPZB, HSD11B1, ADCY10, NME2, LATS1, SIGMAR1, TP63, SP2, HOXA13, GP2, EXOC3L2, PTGFR, CRK, ADORA2A, CX3CR1, PDCD10, ARF6, LIPC, ATF4, EPB41,
CXCR3, LGALS3BP, BDNF, NOX1, PRKAA2, GC, PBX1, MIR181B1, S100A7, LRAT, TRADD, CDKN2A, LCP1, NCF2, AKT1, APLN, SENP1, CD55, NOSIP, C4BPB, GATA1, TGM1, IER3, HAS2, PTPN2,
CLU, ADAMTS2, MMP1, THY1, ITGAL, LUM, SH2B1, HAVCR1, KCNA10, CXCL10, ARRB1
